# glucosylceramide catabolic process

Organism: Canis lupus familiaris
Source: Gene Ontology annotations
Aspect: biological process
Evidence codes: IBA biological aspect of ancestor; IEA electronic annotation

The chemical reactions and pathways resulting in the breakdown of glucosylceramides, any compound formed by the replacement of the glycosidic hydroxyl group of a cyclic form of glucose by a ceramide group.

Genes annotated directly (2):
- GBA1 (glucosylceramidase beta 1): involved in, IBA; IEA
- GBA2 (glucosylceramidase beta 2): involved in, IEA

Identifier: GO:0006680
Synonyms: glucosylceramide breakdown; glucosylceramide catabolism; glucosylceramide degradation
Parent terms: is a glucosylceramide metabolic process; is a glycosylceramide catabolic process
